regulation of meiotic cell cycle
Saccharomyces cerevisiae S288C, Gene Ontology annotations

Any process that modulates the rate or extent of progression through the meiotic cell cycle.

Identifier: GO:0051445
Synonyms: meiotic cell cycle modulation; meiotic cell cycle regulation; modulation of meiotic cell cycle progression; regulation of meiotic cell cycle progression; regulation of progression through meiotic cell cycle
Parent terms: is a regulation of cell cycle; is a regulation of reproductive process
Regulates: regulates meiotic cell cycle
Child terms with annotated genes: regulation of sexual sporulation (7); regulation of meiotic nuclear division (36); positive regulation of meiotic cell cycle (12); negative regulation of meiotic cell cycle (30)
Aspect: biological process
Evidence codes: NAS non-traceable author statement

Genes annotated directly (14):
- AMA1 (Ama1p): involved in, NAS PMID:11114178
- APC1 (anaphase promoting complex subunit 1): involved in, NAS PMID:11114178
- APC11 (anaphase promoting complex subunit 11): involved in, NAS PMID:11114178
- APC2 (anaphase promoting complex subunit 2): involved in, NAS PMID:11114178
- APC4 (anaphase promoting complex subunit 4): involved in, NAS PMID:11114178
- APC5 (anaphase promoting complex subunit 5): involved in, NAS PMID:11114178
- APC9 (anaphase promoting complex subunit 9): involved in, NAS PMID:11114178
- CDC16 (anaphase promoting complex subunit CDC16): involved in, NAS PMID:11114178
- CDC23 (anaphase promoting complex subunit CDC23): involved in, NAS PMID:11114178
- CDC26 (anaphase promoting complex subunit CDC26): involved in, NAS PMID:11114178
- CDC27 (anaphase promoting complex subunit CDC27): involved in, NAS PMID:11114178
- DOC1 (anaphase promoting complex subunit DOC1): involved in, NAS PMID:11114178
- MND2 (Mnd2p): involved in, NAS PMID:11114178
- SWM1 (Swm1p): involved in, NAS PMID:11114178

Complexes and other annotated entities (1):
- Anaphase-Promoting complex AMA1 variant: involved in, NAS PMID:11114178

Further genes annotated to more specific terms (46):
- RCK2 (serine/threonine protein kinase RCK2)
- SWE1 (tyrosine protein kinase SWE1)
- DBF4 (protein serine/threonine kinase activating protein DBF4)
- RPD3 (histone deacetylase RPD3)
- HOS2 (histone deacetylase HOS2)
- SET2 (histone methyltransferase SET2)
- SNF3 (glucose sensor)
- RME1 (Rme1p)
- SUM1 (Sum1p)
- CDC7 (serine/threonine protein kinase CDC7)
- SPO77 (Spo77p)
- CDC15 (serine/threonine protein kinase CDC15)
- HOP1 (Hop1p)
- DOT1 (histone methyltransferase DOT1)
- PSY2 (Psy2p)
- SPS1 (putative serine/threonine protein kinase SPS1)
- SWI6 (transcriptional regulator SWI6)
- MEK1 (serine/threonine protein kinase MEK1)
- SET3 (histone-binding protein SET3)
- FPR3 (peptidylprolyl isomerase FPR3)
- MDS3 (Mds3p)
- PDR16 (phosphatidylinositol transporter)
- PSY4 (Psy4p)
- CLB1 (B-type cyclin CLB1)
- MIH1 (putative tyrosine protein phosphatase MIH1)
- CPR1 (peptidylprolyl isomerase CPR1)
- DDC1 (Ddc1p)
- SUB1 (chromatin-binding transcription coactivator SUB1)
- SNT1 (Snt1p)
- RCK1 (putative serine/threonine protein kinase RCK1)
- IME2 (protein kinase IME2)
- PPH3 (phosphoprotein phosphatase PP4 catalytic subunit PPH3)
- UME1 (Ume1p)
- CDC28 (cyclin-dependent serine/threonine-protein kinase CDC28)
- HOS4 (Hos4p)
- CDC20 (ubiquitin-protein transferase activating protein CDC20)
- IPL1 (aurora kinase)
- PCH2 (Pch2p)
- SIF2 (Sif2p)
- ZIP1 (Zip1p)
- KRE28 (Kre28p)
- IME1 (transcription factor IME1)
- HST1 (histone deacetylase HST1)
- MPS1 (serine/threonine/tyrosine protein kinase MPS1)
- UFD2 (ubiquitin-ubiquitin ligase UFD2)
- RED1 (Red1p)
